Organism: Homo sapiens
Source: DoRothEA, low-confidence levels D and E
Confidence scale: A (highest, curated) to E (lowest, predicted from motifs or co-expression)

Confidence E, negative mode of regulation (42):
- GGNBP2 (gametogenetin binding protein 2)
- GON4L (gon-4 like)
- HNRNPA1L2 (heterogeneous nuclear ribonucleoprotein A1 like 2)
- HSPA14 (heat shock protein family A (Hsp70) member 14)
- KCTD21 (potassium channel tetramerization domain containing 21)
- MTPAP (mitochondrial poly(A) polymerase)
- NGDN (neuroguidin)
- RBBP6 (RB binding protein 6, ubiquitin ligase)
- RMP64 (ribonuclease MRP subunit p64)
- SMC5 (structural maintenance of chromosomes 5)
- THUMPD2 (THUMP domain 2 tRNA and snRNA guanosine methyltransferase)
- TRAPPC2B (trafficking protein particle complex subunit 2B)
- UTP15 (UTP15 small subunit processome component)
- ZIK1 (zinc finger protein interacting with K protein 1)
- ZKSCAN8 (zinc finger with KRAB and SCAN domains 8)
- ZNF134 (zinc finger protein 134)
- ZNF155 (zinc finger protein 155)
- ZNF230 (zinc finger protein 230)
- ZNF3 (zinc finger protein 3)
- ZNF304 (zinc finger protein 304)
- ZNF350 (zinc finger protein 350)
- ZNF394 (zinc finger protein 394)
- ZNF416 (zinc finger protein 416)
- ZNF418 (zinc finger protein 418)
- ZNF419 (zinc finger protein 419)
- ZNF432 (zinc finger protein 432)
- ZNF461 (zinc finger protein 461)
- ZNF529 (zinc finger protein 529)
- ZNF530 (zinc finger protein 530)
- ZNF549 (zinc finger protein 549)
- ZNF550 (zinc finger protein 550)
- ZNF551 (zinc finger protein 551)
- ZNF578 (zinc finger protein 578)
- ZNF587B (zinc finger protein 587B)
- ZNF606 (zinc finger protein 606)
- ZNF629 (zinc finger protein 629)
- ZNF671 (zinc finger protein 671)
- ZNF7 (zinc finger protein 7)
- ZNF75A (zinc finger protein 75A)
- ZNF773 (zinc finger protein 773)
- ZNF791 (zinc finger protein 791)
- ZSCAN25 (zinc finger and SCAN domain containing 25)

Transcription factor: ZNF256 (zinc finger protein 256)
